Organism: Homo sapiens
Source: Harmonizome dataset TRANSFAC Curated Transcription Factor Targets
Set type: transcription factor
Association: target gene-transcription factor associations from low-throughput or high-throughput transcription factor functional studies
Measurement: association by data aggregation

Genes (244):
OPALIN, CSF2, YWHAG, POU5F1, CDKL5, DDAH2, CPNE1, CRLF3, GSTO2, PPP4R3C, NEDD4, DGKA, MYH2, FOXN3, YRDC, ARL4C, NSD1, TRAF3IP3, SYT16, WDR64, WWP1, KCNJ13, RCOR2, KCNF1, COL3A1,
SST, LUC7L3, ITGB3BP, SALL3, B4GALT2, CSNK1G3, SLITRK2, SPAG9, CYP26A1, JARID2, AAK1, ADPGK, CTNNAL1, HOXA3, SOX14, PTK7, LEAP2, KIT, UNC13D, TRERF1, MNAT1, CDCA3, LHX6, ACTN3, PSMA1,
LRR1, KCNQ5, ANKS1B, FES, SEPHS1, PPP1R8, RALGDS, CSNK2A2, GPBP1, SMARCE1, CASC2, ID4, ST18, NTRK2, NIPBL, NAV3, RORB, RBM18, PACSIN3, SCG2, SERTAD4, DRG1, PTCHD4, SALL1, PDS5A,
GRIN2B, ZSCAN29, FARP1, UBE2K, GPLD1, HOXA9, OR9A4, RUNX1T1, ATL2, RTL3, KLF7, ADAMTSL2, NPM3, PLBD1, BCAS1, FZD2, ADARB2, SACK1H, RPLP0, TRIM8, DAAM1, G0S2, TTL, PDZRN4, CASZ1,
LMO4, UNC13B, MITF, IL3, WTAP, IL10, LSAMP, PPARGC1A, RASGRP3, CAPS, CTNNBL1, SLIRP, PROKR2, FZD4, MOAP1, NOVA1, SKIDA1, NSD3, ZBTB32, ELAVL2, PPP1R12B, SCP2D1, HESX1, KCNA1, H3-3B,
LDB2, ACSL4, NDST2, TFAP2D, ALB, SSH2, PDGFRA, CDC42EP3, UXT, CREB5, SEMA6A, CDK11A, PRKAG1, PDZK1, HNF4G, CAMK2G, NRAS, HOXB2, OSBPL9, ELOA2, PPFIA2, SERPINB2, SLC10A6, HS2ST1, MGLL,
ZNF547, CDKN1B, CHRNA6, NR6A1, SCAMP3, PHYKPL, C1orf122, PURA, VXN, JMJD1C, PPARG, TASOR, TUT1, NRP2, PTH2R, LMO3, SP6, METAP2, TCEAL8, PRUNE2, GABRA1, MEF2C, HABP2, BRAF, CELF2,
ENTPD1, SLC10A7, SOAT1, TBX6, ZNF503, FOXP2, SP8, PLA2G4D, PRDM13, CXCL9, HOXB3, NPR3, SRP68, SLC38A1, MYO18A, CRACDL, RFX8, PRDM1, DMP1, ALKBH1, CNTLN, PAQR9, WBP4, SOBP, HOXA4,
CDK6, PCDH18, RTL9, TCEA3, ALDH1A2, CTBP2, FLI1, NF1, NR2F1, EGFL6, HS3ST5, UGDH, BHLHE22, DLG2, PPP3CB, PTK2, NCKAP1L, CHD5, PTPRG, PABPC1, HSD11B1, EIF5, E2F8, ZBTB20, SLC39A13,
CDK11B, NCALD, SLC6A5, EYA1, MRRF, TAC4, TMPO, MARS1, PAK1IP1, HTRA4, MN1, STC1, OIT3, DLX1, IMPDH1, DHX40, PYM1, FAM53B, GNAQ

Set: CEBPG
CCAAT/enhancer binding protein (C/EBP), gamma. The C/EBP family of transcription factors regulates viral and cellular CCAAT/enhancer element-mediated transcription. C/EBP proteins contain the bZIP region, which is characterized by two motifs in the C-terminal half of the protein: a basic region involved in DNA binding and a leucine zipper motif involved in dimerization. The C/EBP family consist of several related proteins, C/EBP alpha, C/EBP beta, C/EBP gamma, and C/EBP delta, that form homodimers and that form heterodimers with each other. CCAAT/enhancer binding protein gamma may cooperate with Fos to bind PRE-I enhancer elements. Two transcript variants encoding the same protein have been found for this gene. [provided by RefSeq, Nov 2011] (NCBI Entrez Gene Database, 1054)
Link: http://www.ncbi.nlm.nih.gov/gene/1054
